GO term: regulation of melanin biosynthetic process
Species: Danio rerio
Database: Gene Ontology annotations
Description: Any process that alters the frequency, rate or extent of the chemical reactions and pathways resulting in the formation of melanin.
Identifier: GO:0048021
Synonyms: regulation of melanin anabolism; regulation of melanin biosynthesis; regulation of melanin formation; regulation of melanin synthesis
Parent terms: is a regulation of secondary metabolite biosynthetic process
Regulates: regulates melanin biosynthetic process
Child terms with annotated genes: positive regulation of melanin biosynthetic process (2)
Aspect: biological process
Evidence codes: IBA biological aspect of ancestor

Genes annotated directly (1):
- mfsd12a (major facilitator superfamily domain containing 12a): involved in, IBA

Further genes annotated to more specific terms (2):
- tyrp1a (tyrosinase-related protein 1a)
- htr2aa (5-hydroxytryptamine receptor 2Aa)
